E2F4 (E2F transcription factor 4)
Homo sapiens, ChEA3 tissue library, cervix

Content: genes co-expressed with the factor in samples of this tissue

Co-expressed genes (300):
HSD11B2, SULT1A2, NAA60, GPS2, ZBTB45, LMNTD2, CDK3, SMPDL3B, MBLAC1, MATN1, AP000347.4, RP11-141C7.5, SLC7A4, NRN1L, THAP3, PAX9, POLDIP2, CTD-2575K13.6, SVIL2P, ZNF710, KDM8, LA16C-60H5.7, BMP8A, ST7, OVCA2,
ANTXRL, HOXA6, PRPH, ZP3RP, RP11-195F19.5, BET1L, BEND3P3, RIOX1, NUDT14, CSPG4P10, TGFBR3L, CSPG4P13, ALX3, CYP4F35P, THTPA, LIAT1, CHRM1, RP11-551L14.8, RP11-55J15.2, C6orf47, CCDC33, SULT1A3, RP11-10K17.3, NRG2, AGAP12P,
AC027682.1, CFAP410, ESRRAP2, KCNK4, HCG27, RP1-302G2.5, RP11-6B6.3, KRTAP5-2, LA16C-306E5.2, RP3-465N24.5, RPTN, ORAI3, STRIP1, DRC11L, C1QTNF3-AMACR, OR8T1P, NEURL4, TSSK2, RP11-574K11.31, TREH, RP11-343C2.9, RP11-123K3.4, ZBTB46, SPNS1, FAM86FP,
VPS11, FAM86HP, ANKFN1, AP000304.12, BTNL10P, RAB40AL, ABHD16A, PLP1, STAB2, SIGLEC22P, RPL13, ST6GALNAC6, FOXD3, RP11-77K12.5, SERGEF, ZNF705EP, RP11-322E11.6, PPIEL, PDPR, PFN1P6, ZNF57, RP11-763B22.3, RP11-81A22.5, OGFOD2, AC093724.2,
NOL12, IFITM4P, RP13-726E6.2, XXBAC-BPG181B23.6, RP11-403P17.5, CRHBP, AF011889.5, RP11-392E22.5, CATSPERZ, TBC1D26, KCNIP2, CD177, TRIOBP, GPR146, HLA-H, RP4-777O23.3, MUC3A, ENDOU, TMEM61, C20orf204, CFAP99, RP11-343C2.7, ADIRF, RFX4, RAB3A,
RP13-33H18.1, RP11-96C23.11, C14orf180, CD99P1, TMEM191A, CDRT15, FAM90A2P, CTC-250P20.2, DUXAP8, AGAP10P, RP11-478C6.2, IGHE, KRTDAP, SSPOP, RPL23AP51, RP11-894J14.5, RP11-274B21.3, RP11-141C7.2, ACKR5, RP11-193F5.4, CALCB, AP002884.2, RP11-23J9.7, LRCOL1, MIPEPP3,
SMURF2P1, SMIM10L2B, SIGLEC6, AC005779.2, RBBP4P2, RP11-100G15.12, RP11-795F19.5, SLC22A31, RP11-690I21.3, GLUD1P2, RPL13P6, ITLN2, RP11-986G18.3, SNX18P26, SPDYE18, NUPR2, RP11-574E24.3, EDN3, RP11-206L10.8, AC130709.1, MS4A15, RP11-231C14.6, CEACAM20, RP11-506K19.1, PFN1P3,
ACSM4, TAS2R12P, CYP4F29P, SLC25A18, TTC36, TUBA3D, C1QTNF9B, TMEM191B, RP11-23J9.6, RAB44, RP11-402G3.5, IDSP1, FBXL22, ERICH6, AC025263.3, C16orf46, PINK1, AC004381.8, LDC1P, ADAD2, RP11-303G3.6, GUSBP9, XXBAC-BPG32J3.20, CH17-385C13.2, PFN1P4,
ADAM20P1, ALDH3B2, CTD-2547E10.6, MTTP, RP11-508N22.9, AC016582.2, AC144568.4, GRIFIN, HMGN2P35, DSG1, TRGV1, RP11-456N14.6, OR5BK1P, LINC03124, AL365273.1, RP11-686G8.1, RP11-74M13.5, RP11-236F9.2, PRSS51, GLUD1P3, MYBPC1, PGAM2, CYP4F12, PLAC9, ACR,
FAM3D, HMGB1P35, AC131097.4, AC007875.2, YWHAEP7, TRGV2, XX-FW81066F1.2, SMIM2, TMEM238L, OR5BT1P, IGKJ2, CADM3, ANTXRLP1, IGKJ1, LRRC37A6P, MUC22, MED28P7, CYP4F24P, GOLGA8M, CRNN, SHISA6, NBEAP3, ZNF727, RSU1P3, NUS1P2,
CSPG4, REG3A, PFN1P8, HCG22, RP11-402G3.3, RP11-382B18.5, ANKRD20A18P, ACSM5P1, OR51B5, ADGRF5, CTD-2285G11.1, PRSS2, RP11-369J21.13, RP11-17M15.2, MRPL42P4, BP-2171C21.2, UBE2Q2P16, RNF186, PNOC, RP11-65B7.2, AC023908.1, FAM238A, PDE4DIPP4, MGAM2, RP11-15B24.3,
MRPL35P3, UGT2A3, MUCL3, UBE2Q2P6, RP11-433C9.3, PPP1R2P2, SLC6A21P, FXYD6-FXYD2, SIGLEC17P, PARP4P3, RNY4P13, RP11-403I13.9, CTD-2104P17.1, KRT1, CDR1, MYCN, H3P4, PTP4A1P6, CLDN34, RP11-166N6.3, RAB43, GPR79P, DEFB109B, XKR7, PTCHD3P1
